Organism: Caenorhabditis elegans
Source: WormEnrichr library GO Biological Process GeneRIF Predicted zscore
Set type: genes predicted for the term from their co-expression with genes already linked to it

Genes (200):
aap-1, abi-1, age-1, agt-2, aka-1, alg-5, ani-1, aph-1, apr-1, ari-1.4, athp-2, B0511.12, baz-2, bltp-2, brf-1, C02F12.8, C04B4.2, C06A5.3, C17H11.2, C32D5.10, C49F5.6, C50B6.3, C50E3.5, C50F2.2, cam-1,
cdc-25.1, ced-4, ced-5, ceh-58, cfp-1, chtl-1, citk-2, cpna-3, crml-1, csb-1, cyk-4, D1044.6, daf-1, daf-18, dcap-2, deps-1, dnj-5, dnj-8, drsh-1, dut-1, edc-3, egg-3, egl-27, ekl-5, ergo-1,
eri-1, F02E8.4, F11A10.5, F12F6.1, F18A1.7, F23D12.2, F26G1.1, F26G5.1, F31F6.2, F46B6.5, F48A11.4, F55A12.5, fem-3, fsn-1, gei-14, gld-3, gldi-3, gldr-2, glp-1, gls-1, gon-14, gon-4, gsox-1, hcp-6, him-17,
hmp-2, hsr-9, icp-1, ifet-1, ikke-1, ing-3, inx-14, inx-7, isw-1, jhdm-1, jmjd-2, K09E3.7, kbrl-1, kin-18, kin-4, lag-1, lat-1, lex-1, lsd-1, lsy-12, M01B12.4, maco-1, marc-3, mbk-2, mcm-7,
meg-1, meg-2, meg-3, meg-4, mel-26, mes-1, mes-4, mex-5, mex-6, mip-2, mre-11, mtm-3, mys-1, nasp-2, nfx-1, nfyc-1, nhr-20, noca-1, num-1, oma-2, oops-1, orc-1, orc-4, otub-4, pak-2,
par-3, patr-1, pgap-1, picc-1, pig-1, plk-1, ptr-2, puf-5, puf-6, puf-7, pup-2, R09A8.2, R09F10.3, rbbp-5, rbg-3, rbr-2, rcor-1, rde-10, rif-1.1, rig-4, rsa-2, scc-1, sel-5, set-14, sgo-1,
sin-3, spn-4, sqv-5, srgp-1, sumv-1, sun-1, sup-17, supr-1, sur-2, swsn-7, T09B9.1, T10B11.8, T11G6.5, T26A5.6, tag-266, tbp-1, tbx-36, tcab-1, tlk-1, tol-1, trcs-1, trcs-2, tres-1, ttc-17, ubr-5,
ulp-1, ulp-2, unc-40, unc-71, usip-1, usp-46, usp28, vab-1, W03C9.2, W06B4.1, wdr-20, wnk-1, Y119C1A.1, Y24F12A.1, Y50D4C.6, ZC53.1, zif-1, zipt-11, ZK524.4, ZK829.9, znf-236, ztf-18, ztf-3, ztf-8, zyg-11

Gene list: negative regulation of cell cycle (GO:0045786)
